Organism: Homo sapiens
Source: miEAA, miRTarBase mature

microRNAs (1):
- hsa-miR-124-3p

microRNA set: PRPH
